# phosphatidylethanolamine biosynthesis I

Organism: Saccharomyces cerevisiae
Source: YeastCyc, ConsensusPathDB

Genes (3):
- CHO1 (CDP-diacylglycerol-serine O-phosphatidyltransferase)
- PSD2 (phosphatidylserine decarboxylase 2)
- PSD1 (phosphatidylserine decarboxylase 1)
